UDP-glucuronate transmembrane transport
Rattus norvegicus, Gene Ontology annotations

The directed movement of UDP-glucuronic acid into, out of or within a cell, or between cells, by means of some agent such as a transporter or pore. UDP-glucuronic acid is a substance composed of glucuronic acid in glycosidic linkage with uridine diphosphate.

Identifier: GO:0015787
Synonyms: UDP-glucuronic acid transmembrane transport
Parent terms: is a pyrimidine nucleotide-sugar transmembrane transport; is a carboxylic acid transmembrane transport
Aspect: biological process
Evidence codes: IEA electronic annotation

Genes annotated directly (2):
- Slc35d1 (solute carrier family 35 member D1): involved in, IEA
- Slc35d2 (solute carrier family 35 member D2): involved in, IEA
